Set: cellular polysaccharide biosynthetic process (GO:0033692)
Species: Danio rerio
Database: FishEnrichr library GO Biological Process 2018
Set type: genes annotated to a Gene Ontology biological process

Genes (16):
- si:dkey-175m17
- hs2st1a (heparan sulfate 2-O-sulfotransferase 1a)
- has3 (hyaluronan synthase 3)
- has1 (hyaluronan synthase 1)
- b3gnt2b (UDP-GlcNAc:betaGal beta-1,3-N-acetylglucosaminyltransferase 2b)
- hs2st1b (heparan sulfate 2-O-sulfotransferase 1b)
- b3gnt2a (UDP-GlcNAc:betaGal beta-1,3-N-acetylglucosaminyltransferase 2a)
- b3gnt5a (UDP-GlcNAc:betaGal beta-1,3-N-acetylglucosaminyltransferase 5a)
- b3gnt3.4 (UDP-GlcNAc:betaGal beta-1,3-N-acetylglucosaminyltransferase 3, tandem duplicate 4)
- has2 (hyaluronan synthase 2)
- b3gnt7 (UDP-GlcNAc:betaGal beta-1,3-N-acetylglucosaminyltransferase 7)
- si:dkey-160o24
- b3gnt7l (UDP-GlcNAc:betaGal beta-1,3-N-acetylglucosaminyltransferase 7, like)
- b3gnt9 (UDP-GlcNAc:betaGal beta-1,3-N-acetylglucosaminyltransferase 9)
- b3gnt2l (UDP-GlcNAc:betaGal beta-1,3-N-acetylglucosaminyltransferase 2, like)
- b3gnt5b (UDP-GlcNAc:betaGal beta-1,3-N-acetylglucosaminyltransferase 5b)
